# Tumor‐associated macrophage (TAM), Breast

Organism: Homo sapiens
Source: CellMarker 2.0
Tissue: Breast
Condition: normal

Marker genes (7):
- APOE (apolipoprotein E): review (PMID 32983100)
- SETMAR (SET and mariner transposase domain methyltransferase): reported as Mar1; experiment (PMID 33950524)
- CX3CR1 (C-X3-C motif chemokine receptor 1): experiment (PMID 33950524)
- CD163 (CD163 molecule): experiment (PMID 33950524)
- TREM2 (triggering receptor expressed on myeloid cells 2): review (PMID 32983100)
- MRC1 (mannose receptor C-type 1): experiment (PMID 33950524)
- MARCO (macrophage receptor with collagenous structure): review (PMID 32983100)

Papers: Analyzing One Cell at a TIME: Analysis of Myeloid Cell Contributions in the Tumor Immune Microenvironment. Frontiers in immunology 2020 (PMID 32983100) | A single-cell RNA expression atlas of normal, preneoplastic and tumorigenic states in the human breast. The EMBO journal 2021 (PMID 33950524)
